Organism: Homo sapiens
Source: miEAA, GO Annotations indirect mature

microRNAs (1):
- hsa-miR-125b-5p

microRNA set: erythropoietin receptor binding (GO:0005128)
